# host-mediated regulation of intestinal microbiota composition

Organism: Homo sapiens
Source: Harmonizome dataset GO Biological Process Annotations 2025
Set type: biological process
Association: gene-biological process associations from curated gene annotations
Measurement: association by literature curation

Genes (8):
- CARD9 (caspase recruitment domain family member 9)
- CX3CR1 (C-X3-C motif chemokine receptor 1)
- LRRC19 (leucine rich repeat containing 19)
- MUC2 (mucin 2, oligomeric mucus/gel-forming)
- NAPEPLD (N-acyl phosphatidylethanolamine phospholipase D)
- NOD2 (nucleotide binding oligomerization domain containing 2)
- SPRR2A (small proline rich protein 2A)
- ST6GALNAC1 (ST6 N-acetylgalactosaminide alpha-2,6-sialyltransferase 1)

Link: http://amigo.geneontology.org/amigo/term/GO:0048874
